Organism: Homo sapiens
Source: Gene Ontology annotations
Aspect: biological process
Evidence codes: IDA direct assay; IEA electronic annotation; ISS sequence or structural similarity

Genes annotated directly (3):
- RAPGEF2 (Rap guanine nucleotide exchange factor 2): involved in, IDA PMID:16272156; IEA
- LGALS9 (galectin 9): involved in, IDA PMID:16116184
- LYN (LYN proto-oncogene, Src family tyrosine kinase): involved in, ISS

Complexes and other annotated entities (1):
- hsa-miR-155-5p: involved in, IDA PMID:21355095

GO term: positive regulation of dendritic cell apoptotic process
Any process that activates or increases the frequency, rate or extent of dendritic cell apoptotic process.
Identifier: GO:2000670
Parent terms: is a positive regulation of leukocyte apoptotic process; is a regulation of dendritic cell apoptotic process
Regulates: positively regulates dendritic cell apoptotic process
